Organism: Rattus norvegicus
Source: Gene Ontology annotations
Aspect: biological process
Evidence codes: ISO sequence orthology; ISS sequence or structural similarity

Genes annotated directly (3):
- Foxj1 (forkhead box J1): involved in, ISO
- Tp73 (tumor protein p73): involved in, ISO
- Wfdc2 (WAP four-disulfide core domain 2): involved in, ISS; ISO

GO term: positive regulation of lung ciliated cell differentiation
Any process that activates or increases the frequency, rate or extent of lung ciliated cell differentiation.
Identifier: GO:1901248
Synonyms: up regulation of lung ciliated cell differentiation; up-regulation of lung ciliated cell differentiation; upregulation of lung ciliated cell differentiation
Parent terms: is a positive regulation of epithelial cell differentiation; is a positive regulation of multicellular organismal process; is a regulation of lung ciliated cell differentiation
Regulates: positively regulates lung ciliated cell differentiation
